# negative regulation of macrophage cytokine production

Organism: Gallus gallus
Source: Gene Ontology annotations
Aspect: biological process
Evidence codes: IEA electronic annotation; ISA sequence alignment; ISM sequence model; ISS sequence or structural similarity

Any process that decreases the rate, frequency or extent of macrophage cytokine production. Macrophage cytokine production is the appearance of a chemokine due to biosynthesis or secretion following a cellular stimulus, resulting in an increase in its intracellular or extracellular levels.

Genes annotated directly (3):
- TGFB2 (transforming growth factor beta 2): involved in, ISS; IEA; ISA PMID:10401723
- TGFB3 (transforming growth factor beta 3): involved in, IEA; ISS
- TGFBR2 (transforming growth factor beta receptor 2): involved in, ISM PMID:12589747

Identifier: GO:0010936
Parent terms: is a negative regulation of cytokine production involved in immune response; is a regulation of macrophage cytokine production
Regulates: negatively regulates macrophage cytokine production
